# response to L-leucine

Organism: Pseudomonas aeruginosa PAO1
Source: Gene Ontology annotations
Aspect: biological process
Evidence codes: IBA biological aspect of ancestor

Any process that results in a change in state or activity of a cell or an organism (in terms of movement, secretion, enzyme production, gene expression, etc.) as a result of a L-leucine stimulus.

Genes annotated directly (1):
- lrp (leucine-responsive regulatory protein): involved in, IBA

Identifier: GO:0043201
Parent terms: is a response to amino acid; is a response to nitrogen compound; is a response to oxygen-containing compound
